Organism: Homo sapiens
Source: Harmonizome dataset NURSA Protein Complexes
Set type: protein complex
Association: protein-protein complex associations by identification of protein in complex recovered using IP-MS
Measurement: protein complex by immuno-precipitation followed by mass spectrometry

Genes (51):
PPP2R3B, HSPA4, USP48, RUVBL2, BMPER, HSPA1B, TUBA3E, IGFBP3, TRIM21, HSPA6, STAT1, TUBB2A, SEMG1, MAD1L1, C4B, PCBP1, CCT3, NUCLEOLIN, MDC1, FLNA, EEF1A1, UBQLN4, HSP90AA1, QRFPR, TOP2A,
HSP90AB1, GTF2I, PRPF19, OR10P1, RIF1, PRRC1, TUBB4B, HSPA2, HSPA5, NUMA1, TUBB, RBBP7, PCBP2, FAM184B, SMARCE1, TUBB7P, HSPA1L, UBA52, TUBA1C, HSPA8, BORCS6, LMNA, APLP2, TUBB6, DDX39A,
POLR1A

Gene set: BL4978 (USP48)
